Organism: Homo sapiens
Source: Harmonizome dataset GeneRIF Biological Term Annotations
Set type: biological term
Association: gene-biological term associations from literature-supported statements describing functions of genes
Measurement: association by literature curation

Genes (8):
- PIK3C3 (phosphatidylinositol 3-kinase catalytic subunit type 3)
- VPS28 (VPS28 subunit of ESCRT-I)
- BECN1 (beclin 1)
- VPS35 (VPS35 retromer complex component)
- UVRAG (UV radiation resistance associated)
- VPS13A (vacuolar protein sorting 13 homolog A)
- CCZ1 (CCZ1 vacuolar protein trafficking and biogenesis associated)
- AVP (arginine vasopressin)

Gene set: vps
